# positive regulation of fibroblast apoptotic process

Organism: Homo sapiens
Source: Harmonizome dataset GO Biological Process Annotations 2023
Set type: biological process
Association: gene-biological process associations from curated gene annotations
Measurement: association by literature curation

Any process that activates or increases the frequency, rate or extent of fibroblast apoptotic process. (Gene Ontology, GO_2000271)

Genes (7):
- BCL2L11 (BCL2 like 11)
- BTG1 (BTG anti-proliferation factor 1)
- PRDM11 (PR/SET domain 11)
- SFRP1 (secreted frizzled related protein 1)
- STK17A (serine/threonine kinase 17a)
- STK17B (serine/threonine kinase 17b)
- TP63 (tumor protein p63)

Link: http://amigo.geneontology.org/amigo/term/GO_2000271
